pancreatic D cell differentiation (GO:0003311)
Homo sapiens, miEAA, GO Annotations indirect mature

microRNAs (2):
- hsa-let-7c-5p
- hsa-miR-30c-5p
